# CCAUCGA

Organism: Homo sapiens
Source: miEAA, miRBase Seed family mature

microRNAs (1):
- hsa-miR-181a-3p
